microtubule sliding
Xenopus tropicalis, Gene Ontology annotations

The movement of one microtubule along another microtubule.

Identifier: GO:0051012
Synonyms: microtubule translocation
Parent terms: is a microtubule-based movement
Aspect: biological process
Evidence codes: IEA electronic annotation

Genes annotated directly (1):
- pafah1b1 (platelet activating factor acetylhydrolase 1b regulatory subunit 1): acts upstream of or within, IEA
